microRNA set: cystic fibrosis
Species: Mus musculus
Database: miEAA, MNDR mature

microRNAs (1):
mmu-miR-199a-5p
